# dystonia 28, childhood-onset

Organism: Drosophila melanogaster
Source: Alliance of Genome Resources disease annotations
Evidence codes: IEA electronic annotation

A dystonia characterized by onset of progressive dystonia in the first decade of life resulting in gait upper limbs, neck, and orofacial region difficulties, elongated face with bulbous nose, some have abnormal eye movements and potential delayed motor and/or cognitive development with mild intellectual disability that has material basis in heterozygous mutation in the KMT2B gene on chromosome 19p13.

Associated genes (1):
- trx (trithorax): implicated via orthology, IEA based on KMT2B (Hsa)

Identifier: DOID:0060936
Synonyms: DYT28
Parent terms: is a autosomal dominant disease; is a dystonia
